# ventricular septal defect

Organism: Xenopus laevis
Source: Alliance of Genome Resources disease annotations
Evidence codes: IEA electronic annotation

A heart septal defect characterized by an opening in the interventricular septum, causing a shunt between ventricles.

Associated genes (28):
- cited2.L (Cbp/p300-interacting transactivator, with Glu/Asp rich carboxy-terminal domain, 2 L homeolog): implicated via orthology, IEA based on CITED2 (Hsa)
- evc.L (EvC ciliary complex subunit 1 L homeolog): implicated via orthology, IEA based on EVC (Hsa)
- gata4.L (GATA binding protein 4 L homeolog): implicated via orthology, IEA based on GATA4 (Hsa)
- gata4.S (GATA binding protein 4 S homeolog): implicated via orthology, IEA based on GATA4 (Hsa)
- gata5.L (GATA binding protein 5 L homeolog): implicated via orthology, IEA based on GATA5 (Hsa)
- gata5.S (GATA binding protein 5 S homeolog): implicated via orthology, IEA based on GATA5 (Hsa)
- gata6.L (GATA binding protein 6 L homeolog): implicated via orthology, IEA based on GATA6 (Hsa)
- gata6.S (GATA binding protein 6 S homeolog): implicated via orthology, IEA based on GATA6 (Hsa)
- igf2.L (insulin like growth factor 2 L homeolog): marker via orthology, IEA based on IGF2 (Hsa)
- igf2.S (insulin like growth factor 2 S homeolog): marker via orthology, IEA based on IGF2 (Hsa)
- isl1.L (ISL LIM homeobox 1 L homeolog): implicated via orthology, IEA based on ISL1 (Hsa)
- isl1.S (ISL LIM homeobox 1 S homeolog): implicated via orthology, IEA based on ISL1 (Hsa)
- mmp9.2.L (matrix metallopeptidase 9 gene 2 L homeolog): implicated via orthology, IEA based on MMP9 (Hsa)
- mmp9.2.S (matrix metallopeptidase 9 gene 2 S homeolog): implicated via orthology, IEA based on MMP9 (Hsa)
- mmp9.S (matrix metallopeptidase 9 gene 1 S homeolog): implicated via orthology, IEA based on MMP9 (Hsa)
- nfatc1.L (nuclear factor of activated T cells 1 L homeolog): implicated via orthology, IEA based on NFATC1 (Hsa)
- nfatc1.S (nuclear factor of activated T cells 1 S homeolog): implicated via orthology, IEA based on NFATC1 (Hsa)
- nkx2-5.L (NK2 homeobox 5 L homeolog): implicated via orthology, IEA based on NKX2-5 (Hsa)
- nkx2-5.S (NK2 homeobox 5 S homeolog): implicated via orthology, IEA based on NKX2-5 (Hsa)
- nkx2-6.L (NK2 homeobox 6 L homeolog): implicated via orthology, IEA based on NKX2-6 (Hsa)
- nkx2-6.S (NK2 homeobox 6 S homeolog): implicated via orthology, IEA based on NKX2-6 (Hsa)
- sall4.L (spalt-like transcription factor 4 L homeolog): implicated via orthology, IEA based on SALL4 (Hsa)
- sall4.S (spalt-like transcription factor 4 S homeolog): implicated via orthology, IEA based on SALL4 (Hsa)
- tbx1.L (T-box 1 L homeolog): implicated via orthology, IEA based on TBX1 (Hsa)
- tbx1.S (T-box 1 S homeolog): implicated via orthology, IEA based on TBX1 (Hsa)
- tbx20.L (T-box 20 L homeolog): implicated via orthology, IEA based on TBX20 (Hsa)
- tcf21.L (transcription factor 21 L homeolog): implicated via orthology, IEA based on TCF21 (Hsa)
- tcf21.S (transcription factor 21 S homeolog): implicated via orthology, IEA based on TCF21 (Hsa)

Further genes annotated to more specific terms (17):
flt4.S, flt4.L, creld1.L, mthfr.S, nrp1.L, mthfr.L, jag1.L, zfpm2.S, hira.S, gja1.S, gja1.L, zfpm2.L, mthfd1.L, gja5.L, jag1.S, gja5.S, hira.L

Identifier: DOID:1657
Synonyms: congenital ventricular septal defect; interventricular septal defect; intraventricular septal defect; intraventricular septal defects; ventricular heart septal defects; ventricular septal abnormality
Parent terms: is a heart septal defect
Child terms with annotated genes: atrioventricular septal defect (5); double outlet right ventricle (2); tetralogy of Fallot (27)
